POU3F3 (POU class 3 homeobox 3)
Homo sapiens, ChEA3 tissue library, all tissues

Content: genes co-expressed with the factor in samples of this tissue

Co-expressed genes (300):
DCLK2 FOXG1 DPYSL5 MAP2 QKI PTN SOX1 TUBB2B KIF1B NPAS3 SYT11 LRRC4B ZIC1 SEMA5B NCAN FZD3 FEZ1 CADM4 TUBA1A DPYSL4 DCLK1 POU3F2 STOX2 MAGED4B SEPTIN3
SRGAP3 ARHGAP21 TTYH1 CNTFR RUFY3 WSCD1 CTNND2 POU3F4 SOX2 GPM6A NCAM1 GRIA1 NRXN1 B3GAT1 CRMP1 NLGN3 ST8SIA2 CORO2B CDH4 ANK2 SCRN1 ID4 CDON FUT9 RGMA
APBA2 VANGL2 MYEF2 FXYD6 KIF5C CSPG5 ABAT KIF21A DPYSL3 CACNG7 GPM6B NDFIP1 SHC3 RP3-403A15.5 TRIB2 FGFBP3 FAM181B C14orf132 PTPRD PCDHGB6 SBK1 SCD5 ARNT2 SOX9 MAP1B
SETBP1 ATP1B2 TTC3 JAM2 KLHDC8A ARHGAP33 ELAVL3 NOVA1 HMGCS1 BASP1 CDH2 SOX11 DENND2A MARCKSL1 AGPAT4 CLIP3 TSPAN11 PFN2 LHX2 CHL1 KIAA0408 GLI3 SPAG9 NSG2 PNMA2
MN1 CDK5R1 KCNQ2 GTF2IP1 B4GALNT4 TRIM2 ABI2 APC2 MAP6 MEGF10 NRXN2 CTNNA2 IGFBP2 ATCAY NREP DDR1 TAFA5 ZSCAN18 FAM168A FAM171A2 TMEFF1 SDC3 DTX3 MEX3A ZBTB18
CLASP2 PPFIA2 DCHS1 AUTS2 APC STMN4 TCAF1 SNCAIP REEP2 ARVCF MAPT EPHA3 TUBB2A PEG10 NLGN2 CDH20 HSDL1 CELF3 TMSB15A ENC1 CERS1 RNF157 CCDC88A FNBP1L KIF3C
SCN1A CNR1 ADGRB2 FAM219A BOC TRIM9 GRIN2B PRRT2 PTPRS GDI1 EFS ATAT1 PALM EN2 MTCL3 DRAXIN MLC1 PCDHGC3 CRB2 PNMA1 GNAO1 GPC2 FAM131B NYAP1 DNER
FRMD4A WSB1 CCDC184 PHYHIPL NACAD KLC1 PNMA8A ATP9A APBB1 PTPRZ1 ENO2 TENM4 SLC22A17 RP11-382A20.3 ADGRG1 SOX3 ADGRB3 NDN CELF5 APLP1 NRCAM SMARCD3 CHD7 AFDN MAST1
CLIP2 GNG2 EFNB2 KBTBD11 NRG3 CKB DPF1 NGRN MVB12B GDAP1L1 KIF3A CSRNP3 PEA15 BTBD17 TMOD2 CADM2 MYT1L RFX3 CTXN1 GAP43 TMEM59L BRSK2 TMEM178B LRIG1 TUBB3
NR2E1 KIAA1549 CNN3 CHST10 PSD2 IL17RD NTRK2 MAPK10 SV2A HSD11B1L MPDZ STMN1 SLC1A3 PODXL2 PGAP1 KAZN AFF2 TCF4 LY6H MAPK8IP1 TSPAN3 ITGB8 RCN2 KIF1A UCHL1
SEPTIN11 TAGLN3 ZNF618 ADGRL3 RAB6B CACNG4 CNIH2 BMERB1 ITSN1 ZNF428 PCDHB2 SCHIP1 JAKMIP2 CELSR2 TMEM108 CASTOR3P ZNF532 FYN TCEAL2 ANKRD13B PHF21B ZNF608 RND2 TMEM35A MAGI1
NEDD4L RSF1 SOX21 PKIA GDF1 PAK3 MEIS3 INA ROBO1 DISP3 NES CEP170 NDRG4 MAGED4 SCN3B ARL3 GSTA4 KALRN MAGED1 DDAH2 SLIT1 HECW1 SMOC1 RUFY2 NEXMIF
